# cytolytic granule

Organism: Homo sapiens
Source: Harmonizome dataset GO Cellular Component Annotations 2025
Set type: cellular component
Association: gene-cellular component associations from curated gene annotations
Measurement: association by literature curation

A specialized secretory lysosome that is present in cells with cytolytic capability such as cytotoxic T lymphocytes and natural killer cells. Cytolytic granules mediate the storage and regulated excretion of lytic molecules for killing of target cells. (Gene Ontology, GO_0044194)

Genes (8):
- LAMP1 (lysosome associated membrane protein 1)
- STXBP2 (syntaxin binding protein 2)
- ARL8B (ARF like GTPase 8B)
- NKG7 (natural killer cell granule protein 7)
- ZNF395 (zinc finger protein 395)
- GZMB (granzyme B)
- RNF19B (ring finger protein 19B)
- GNLY (granulysin)

Link: http://amigo.geneontology.org/amigo/term/GO:0044194
